Transcription factor: Smarca4 (SWI/SNF related, matrix associated, actin dependent regulator of chromatin, subfamily a, member 4) (part 4 of 5)
Species: Mus musculus
Database: TFLink, small- and large-scale evidence

Targets, continued:
Pak4 Pak5 Pak6 Pakap Palb2 Pald1 Palld Palm Palm3 Palmd Pals1 Pals2 Pam Pam16 Pamr1 Pan2 Pan3 Pank1 Pank2 Pank3 Pank4 Panx1 Panx2 Panx3 Paox
Papln Papola Papolb Papolg Pappa2 Papss1 Paqr3 Paqr4 Paqr5 Paqr6 Paqr7 Paqr8 Paqr9 Pard3 Pard3b Pard6a Pard6b Parg Park7 Parl Parm1 Parn Parp10 Parp11 Parp12
Parp14 Parp16 Parp2 Parp3 Parp4 Parp6 Parp8 Parp9 Parpbp Pars2 Parva Parvb Parvg Pask Pate2 Pate4 Patj Patl1 Patl2 Patz1 Pawr Pax2 Pax3 Pax5 Pax6
Pax7 Pax8 Pax9 Paxbp1 Paxip1 Paxx Pbdc1 Pbk Pbld1 Pbld2 Pbrm1 Pbx1 Pbx2 Pbx3 Pbx4 Pbxip1 Pcbd1 Pcbd2 Pcbp1 Pcbp2 Pcbp3 Pcbp4 Pcca Pccb Pcdh1
Pcdh10 Pcdh11x Pcdh12 Pcdh15 Pcdh17 Pcdh18 Pcdh19 Pcdh7 Pcdh8 Pcdh9 Pcdha2 Pcdha5 Pcdhac1 Pcdhac2 Pcdhb11 Pcdhb12 Pcdhb15 Pcdhb2 Pcdhb21 Pcdhb22 Pcdhb3 Pcdhb4 Pcdhb5 Pcdhb9 Pcdhga1
Pcdhga10 Pcdhga2 Pcdhga3 Pcdhga5 Pcdhga6 Pcdhga7 Pcdhga8 Pcdhga9 Pcdhgb2 Pcdhgb4 Pcdhgb5 Pcdhgb6 Pcdhgb7 Pcdhgc3 Pcdhgc4 Pcdhgc5 Pced1a Pced1b Pcf11 Pcgf1 Pcgf2 Pcgf3 Pcgf5 Pcgf6 Pcid2
Pcif1 Pck2 Pclaf Pclo Pcm1 Pcmt1 Pcmtd1 Pcmtd2 Pcna Pcnp Pcnt Pcnx1 Pcnx2 Pcnx3 Pcnx4 Pcolce Pcolce2 Pcp4 Pcp4l1 Pcsk1n Pcsk2 Pcsk4 Pcsk5 Pcsk6 Pcsk7
Pcsk9 Pctp Pcx Pcyox1 Pcyox1l Pcyt1a Pcyt1b Pcyt2 Pdap1 Pdcd1 Pdcd10 Pdcd11 Pdcd2 Pdcd2l Pdcd4 Pdcd5 Pdcd6 Pdcd6ip Pdcd7 Pdcl Pdcl2 Pdcl3 Pde10a Pde11a Pde12
Pde1a Pde1b Pde1c Pde2a Pde3a Pde3b Pde4a Pde4b Pde4c Pde4d Pde4dip Pde5a Pde6a Pde6b Pde6d Pde7a Pde7b Pde8a Pde8b Pde9a Pdf Pdgfa Pdgfb Pdgfc Pdgfd
Pdgfra Pdgfrb Pdgfrl Pdha1 Pdhb Pdhx Pdia2 Pdia3 Pdia4 Pdia5 Pdia6 Pdik1l Pdilt Pdk1 Pdk2 Pdk3 Pdk4 Pdlim1 Pdlim2 Pdlim3 Pdlim4 Pdlim5 Pdlim7 Pdp1 Pdp2
Pdpk1 Pdpn Pdpr Pdrg1 Pds5a Pds5b Pdss1 Pdss2 Pdx1 Pdxdc1 Pdxk Pdxp Pdyn Pdzd11 Pdzd2 Pdzd4 Pdzd7 Pdzd8 Pdzd9 Pdzk1 Pdzk1ip1 Pdzph1 Pdzrn3 Pdzrn4 Pea15a
Peak1 Pear1 Pebp1 Pecam1 Pecr Peds1 Pef1 Peg10 Peg3 Peli1 Peli2 Peli3 Pelo Pelp1 Pemt Penk Pepd Pepf Per1 Per2 Per3 Perp Pes1 Pet100 Pet117
Pex1 Pex10 Pex11a Pex11b Pex11g Pex12 Pex13 Pex14 Pex16 Pex19 Pex26 Pex3 Pex5 Pex5l Pex6 Pex7 Pf4 Pfas Pfdn1 Pfdn2 Pfdn4 Pfdn5 Pfdn6 Pfkfb1 Pfkfb2
Pfkfb3 Pfkfb4 Pfkl Pfkm Pfkp Pfn1 Pfn2 Pfn3 Pfn4 Pgam1 Pgam5 Pgap1 Pgap2 Pgap3 Pgap4 Pgap6 Pgbd1 Pgbd5 Pgd Pgf Pgghg Pggt1b Pgk1 Pgls Pglyrp1
Pglyrp2 Pglyrp4 Pgm1 Pgm2 Pgm2l1 Pgm3 Pgm5 Pgp Pgpep1 Pgpep1l Pgr Pgrmc1 Pgrmc2 Pgs1 Phactr1 Phactr2 Phactr3 Phactr4 Phax Phb1 Phb2 Phc2 Phc3 Pheta1 Pheta2
Phf1 Phf10 Phf11 Phf11b Phf12 Phf13 Phf14 Phf19 Phf2 Phf20 Phf20l1 Phf21a Phf21b Phf23 Phf24 Phf3 Phf5a Phf6 Phf7 Phf8 Phgdh Phgr1 Phip Phka1 Phka2
Phkb Phkg1 Phkg2 Phlda1 Phlda2 Phlda3 Phldb1 Phldb2 Phldb3 Phlpp1 Phlpp2 Phospho1 Phospho2 Phox2a Phpt1 Phrf1 Phtf1 Phtf2 Phxr2 Phxr4 Phyh Phyhd1 Phyhip Phyhipl Phykpl
Pi15 Pi16 Pi4k2a Pi4k2b Pi4ka Pi4kb Pianp Pias1 Pias2 Pias3 Pias4 Pibf1 Picalm Pick1 Pid1 Pidd1 Pierce2 Piezo1 Piezo2 Pif1 Piga Pigb Pigc Pigf Pigg
Pigh Pigk Pigl Pigm Pign Pigo Pigp Pigq Pigr Pigs Pigt Pigu Pigv Pigw Pigx Pigyl Pigz Pih1d1 Pih1d2 Pik3ap1 Pik3c2a Pik3c2b Pik3c2g Pik3c3 Pik3ca
Pik3cb Pik3cd Pik3cg Pik3ip1 Pik3r1 Pik3r2 Pik3r3 Pik3r4 Pik3r5 Pik3r6 Pikfyve Pilra Pilrb1 Pilrb2 Pim2 Pim3 Pimreg Pin1 Pin1rt1 Pin4 Pink1 Pinlyp Pinx1 Pip4k2a Pip4k2b
Pip4k2c Pip4p1 Pip4p2 Pip5k1a Pip5k1b Pip5k1c Pip5kl1 Pipox Pir Pira13 Pirb Pisd Pithd1 Pitpna Pitpnb Pitpnc1 Pitpnm1 Pitpnm2 Pitpnm3 Pitrm1 Pitx1 Pitx2 Pitx3 Piwil1 Piwil2
Piwil4 Pja1 Pja2 Pjvk Pkd1 Pkd1l1 Pkd1l2 Pkd2 Pkd2l1 Pkd2l2 Pkdcc Pkdrej Pkhd1l1 Pkia Pkib Pkig Pklr Pkm Pkmyt1 Pkn1 Pkn2 Pkn3 Pknox1 Pknox2 Pkp1
Pkp2 Pkp3 Pkp4 Pla1a Pla2g10 Pla2g12a Pla2g12b Pla2g15 Pla2g2c Pla2g2d Pla2g2e Pla2g2f Pla2g3 Pla2g4a Pla2g4b Pla2g4d Pla2g4e Pla2g4f Pla2g5 Pla2g6 Pla2g7 Pla2r1 Plaa Plaat1 Plaat3
Plaat5 Plac1 Plac8 Plac8l1 Plag1 Plagl1 Plagl2 Plat Plau Plaur Plb1 Plbd1 Plbd2 Plcb1 Plcb2 Plcb3 Plcb4 Plcd1 Plcd3 Plcd4 Plce1 Plcg1 Plcg2 Plch1 Plch2
Plcl1 Plcl2 Plcxd1 Plcxd2 Plcxd3 Pld1 Pld2 Pld3 Pld4 Pld5 Pld6 Plec Plek Plek2 Plekha1 Plekha2 Plekha3 Plekha4 Plekha5 Plekha6 Plekha7 Plekha8 Plekhb1 Plekhb2 Plekhd1
Plekhf1 Plekhf2 Plekhg1 Plekhg2 Plekhg3 Plekhg4 Plekhg5 Plekhg6 Plekhh1 Plekhh2 Plekhh3 Plekhj1 Plekhm1 Plekhm2 Plekhm3 Plekho1 Plekho2 Plekhs1 Plet1 Plg Plgrkt Plin1 Plin2 Plin3 Plin4
Plin5 Plk1 Plk2 Plk3 Plk4 Plk5 Pllp Plod1 Plod2 Plod3 Plp2 Plpbp Plpp1 Plpp2 Plpp3 Plpp4 Plpp5 Plpp6 Plpp7 Plppr1 Plppr2 Plppr3 Plppr4 Plppr5 Plrg1
Pls1 Pls3 Plscr1 Plscr2 Plscr3 Plscr4 Pltp Plvap Plxdc1 Plxdc2 Plxna1 Plxna2 Plxna3 Plxna4 Plxnb1 Plxnb2 Plxnb3 Plxnc1 Plxnd1 Pm20d1 Pm20d2 Pmaip1 Pmch Pmel Pmepa1
Pmf1 Pmis2 Pml Pmm1 Pmm2 Pmp2 Pmp22 Pmpca Pmpcb Pms1 Pms2 Pmvk Pnck Pnisr Pnkd Pnkp Pnldc1 Pnlip Pnliprp1 Pnliprp2 Pnma1 Pnma2 Pnma3 Pnma8a Pnma8b
Pnmt Pnn Pno1 Pnp Pnpla1 Pnpla2 Pnpla3 Pnpla5 Pnpla6 Pnpla7 Pnpla8 Pnpo Pnpt1 Pnrc1 Pnrc2 Poc1a Poc1b Poc5 Podn Podnl1 Podxl Podxl2 Pofut1 Pofut2 Pofut4
Pogk Poglut1 Poglut2 Poglut3 Pogz Pola1 Pola2 Polb Pold1 Pold2 Pold3 Pold4 Poldip2 Poldip3 Pole Pole2 Pole3 Pole4 Polg Polg2 Polh Poli Polk Poll Polm
Poln Polq Polr1a Polr1b Polr1c Polr1d Polr1e Polr1f Polr1g Polr1h Polr1has Polr2a Polr2b Polr2c Polr2d Polr2e Polr2f Polr2g Polr2h Polr2i Polr2j Polr2k Polr2l Polr2m Polr3a
Polr3b Polr3c Polr3d Polr3e Polr3f Polr3g Polr3gl Polr3h Polr3k Polrmt Pom121 Pom121l12 Pom121l2 Pomc Pomgnt1 Pomgnt2 Pomk Pomp Pomt1 Pomt2 Pon1 Pon2 Pon3 Pop1 Pop4
Pop5 Pop7 Popdc1 Popdc2 Popdc3 Por Porcn Postn Pot1a Pot1b Pou1f1 Pou2af1 Pou2af3 Pou2f1 Pou2f2 Pou3f1 Pou3f2 Pou3f3 Pou4f1 Pou4f2 Pou4f3 Pou5f1 Pou6f1 Pou6f2 Ppa1
Ppa2 Ppan Ppara Ppard Ppargc1a Ppargc1b Ppat Ppbp Ppcdc Ppcs Ppdpf Ppef1 Ppef2 Ppfia1 Ppfia2 Ppfia3 Ppfia4 Ppfibp1 Ppfibp2 Pphln1 Ppia Ppib Ppic Ppid Ppie
Ppif Ppig Ppih Ppil1 Ppil2 Ppil3 Ppil4 Ppil6 Ppip5k1 Ppip5k2 Ppl Ppm1a Ppm1b Ppm1d Ppm1e Ppm1f Ppm1g Ppm1h Ppm1j Ppm1k Ppm1l Ppm1m Ppme1 Ppox Ppp1ca
Ppp1cb Ppp1cc Ppp1r10 Ppp1r11 Ppp1r12a Ppp1r12b Ppp1r12c Ppp1r13b Ppp1r13l Ppp1r14a Ppp1r14b Ppp1r14bl Ppp1r14c Ppp1r15a Ppp1r15b Ppp1r16a Ppp1r16b Ppp1r18 Ppp1r1a Ppp1r1b Ppp1r2 Ppp1r21 Ppp1r26 Ppp1r27 Ppp1r35
Ppp1r36 Ppp1r36dn Ppp1r37 Ppp1r3b Ppp1r3c Ppp1r3d Ppp1r3e Ppp1r3f Ppp1r3g Ppp1r42 Ppp1r7 Ppp1r8 Ppp1r9a Ppp1r9b Ppp2ca Ppp2cb Ppp2r1a Ppp2r1b Ppp2r2a Ppp2r2b Ppp2r2c Ppp2r2d Ppp2r3a Ppp2r3c Ppp2r3d
Ppp2r5a Ppp2r5b Ppp2r5c Ppp2r5d Ppp2r5e Ppp3ca Ppp3cb Ppp3cc Ppp3r1 Ppp3r2 Ppp4c Ppp4r1 Ppp4r2 Ppp4r3a Ppp4r3b Ppp4r4 Ppp5c Ppp6c Ppp6r1 Ppp6r3 Pprc1 Ppt1 Ppt2 Pptc7 Ppwd1
Ppy Pqbp1 Pradc1 Praf2 Prag1 Pram1 Pramel12 Pramel4 Pramel61 Pramel7 Prap1 Prb1c Prc1 Prcc Prcd Prcp Prdm1 Prdm10 Prdm11 Prdm12 Prdm13 Prdm14 Prdm15 Prdm16 Prdm2
Prdm4 Prdm5 Prdm6 Prdm8 Prdm9 Prdx1 Prdx2 Prdx3 Prdx4 Prdx5 Prdx6 Preb Prelid1 Prelid2 Prelid3a Prelid3b Prelp Prep Prepl Prex1 Prex2 Prf1 Prg2 Prg3 Prg4
Prickle1 Prickle2 Prickle3 Prickle4 Prim1 Prim2 Prima1 Primpol Prkaa1 Prkaa2 Prkab1 Prkab2 Prkaca Prkacb Prkag1 Prkag2 Prkag3 Prkar1a Prkar1b Prkar2a Prkar2b Prkca Prkcb Prkcd Prkce
Prkcg Prkch Prkci Prkcq Prkcsh Prkcz Prkd1 Prkd2 Prkd3 Prkdc Prkg1 Prkg2 Prkn Prkra Prkrip1 Prkx Prl Prl2c1 Prl2c3 Prl3c1 Prl4a1 Prlhr Prlr Prm1 Prm2
Prmt2 Prmt3 Prmt5 Prmt6 Prmt7 Prmt8 Prmt9 Prn Prnd Prnp Prob1 Proc Proca1 Procr Prodh Prodh2 Prok1 Prok2 Prokr1 Prokr2 Prom1 Prom2 Prop1 Prorp Prorsd1
Pros1 Proser1 Proser2 Proser3 Prox1 Prox2 Proz Prpf18 Prpf19 Prpf3 Prpf31 Prpf38a Prpf38b Prpf39 Prpf4 Prpf40a Prpf40b Prpf4b Prpf6 Prpf8 Prph Prph2 Prps1 Prps1l1 Prps1l3
Prps2 Prpsap1 Prpsap2 Prr11 Prr12 Prr13 Prr14 Prr14l Prr15 Prr15l Prr16 Prr18 Prr19 Prr22 Prr23a1 Prr23a2 Prr29 Prr3 Prr32 Prr33 Prr35 Prr36 Prr5 Prr5l Prr7
Prr9 Prrc1 Prrc2a Prrc2b Prrc2c Prrg1 Prrg2 Prrg3 Prrg4 Prrt1 Prrt1b Prrt2 Prrt3 Prrt4 Prrx1 Prrx2 Prss12 Prss16 Prss21 Prss23 Prss27 Prss32 Prss33 Prss35 Prss36
Prss38 Prss39 Prss40 Prss41 Prss43 Prss44 Prss45 Prss46 Prss47 Prss48 Prss50 Prss52 Prss53 Prss56 Prss57 Prss58 Prss8 Prtg Prtn3 Prune1 Prune2 Prx Prxl2a Prxl2b Prxl2c
Psap Psapl1 Psat1 Psca Psd Psd2 Psd3 Psd4 Psen1 Psen2 Psenen Psg16 Psg22 Psg29 Psip1 Pskh1 Psma1 Psma2 Psma3 Psma4 Psma5 Psma6 Psma7 Psma8 Psmb1
Psmb10 Psmb11 Psmb2 Psmb3 Psmb4 Psmb5 Psmb6 Psmb7 Psmb8 Psmb9 Psmc1 Psmc2 Psmc3 Psmc3ip Psmc4 Psmc5 Psmc6 Psmd1 Psmd10 Psmd11 Psmd12 Psmd13 Psmd14 Psmd2 Psmd3
Psmd4 Psmd5 Psmd6 Psmd7 Psmd8 Psmd9 Psme1 Psme2 Psme3 Psme3ip1 Psme4 Psmf1 Psmg1 Psmg2 Psmg3 Psmg4 Psors1c2 Pspc1 Psph Pspn Psrc1 Pstk Pstpip1 Pstpip2 Ptafr
Ptbp1 Ptbp2 Ptbp3 Ptcd1 Ptcd2 Ptcd3 Ptch1 Ptch2 Ptchd1 Ptchd1as Ptchd3 Ptchd4 Ptdss1 Ptdss2 Pten Pter Ptgds Ptger1 Ptger2 Ptger3 Ptger4 Ptges Ptges2 Ptges3 Ptges3l
Ptgfr Ptgfrn Ptgir Ptgis Ptgr1 Ptgr2 Ptgr3 Ptgs1 Ptgs2 Pth1r Pth2 Pth2r Pthlh Ptk2 Ptk2b Ptk7 Ptma Ptms Ptn Ptov1 Ptp4a1 Ptp4a2 Ptp4a3 Ptpa Ptpdc1
Ptpn1 Ptpn11 Ptpn12 Ptpn13 Ptpn14 Ptpn18 Ptpn2 Ptpn20 Ptpn21 Ptpn22 Ptpn23 Ptpn3 Ptpn4 Ptpn5 Ptpn6 Ptpn7 Ptpn9 Ptpra Ptprb Ptprc Ptprcap Ptprd Ptpre Ptprf Ptprg
Ptprh Ptprj Ptprk Ptprm Ptprn Ptprn2 Ptpro Ptprq Ptprr Ptprs Ptprt Ptpru Ptprz1 Ptrh1 Ptrh2 Ptrhd1 Pts Pttg1 Pttg1ip Ptx3 Puf60 Pum1 Pum2 Pum3 Pura
Purb Purg Pus1 Pus10 Pus3 Pus7 Pus7l Pusl1 Pvalb Pvr Pwp1 Pwp2 Pwwp2a Pwwp2b Pwwp3a Pwwp3b Pxdc1 Pxdn Pxk Pxmp2 Pxmp4 Pxn Pxt1 Pxylp1 Pycard
Pycr1 Pycr2 Pycr3 Pygb Pygl Pygm Pygo1 Pygo2 Pym1 Pyroxd1 Pyroxd2 Pyurf Pyy Pzp2 Qars1 Qdpr Qki Qng1 Qpct Qpctl Qprt Qrfp Qrfpr Qrfprl Qrich1
Qrich2 Qrsl1 Qser1 Qsox1 Qsox2 Qtgal Qtman Qtrt1 Qtrt2 R3hcc1 R3hcc1l R3hdm1 R3hdm2 R3hdm4 R3hdml Rab10 Rab11a Rab11b Rab11fip1 Rab11fip2 Rab11fip3 Rab11fip4 Rab11fip5 Rab12 Rab13
Rab14 Rab15 Rab17 Rab18 Rab19 Rab1a Rab1b Rab20 Rab21 Rab22a Rab23 Rab24 Rab25 Rab26 Rab27a Rab27b Rab28 Rab29 Rab2a Rab2b Rab30 Rab31 Rab32 Rab33a Rab33b
Rab34 Rab35 Rab36 Rab37 Rab38 Rab39a Rab39b Rab3a Rab3b Rab3c Rab3d Rab3gap1 Rab3gap2 Rab3il1 Rab3ip Rab40b Rab40c Rab42 Rab43 Rab44 Rab4a Rab4b Rab5a Rab5b Rab5c
Rab5if Rab6a Rab6b Rab7 Rab7b Rab8a Rab8b Rab9 Rab9b Rabac1 Rabep1 Rabep2 Rabepk Rabgap1 Rabgap1l Rabgef1 Rabggta Rabggtb Rabif Rabl2 Rabl3 Rabl6 Rac1 Rac2 Rac3
Racgap1 Rack1 Rad1 Rad17 Rad18 Rad21 Rad23a Rad23b Rad50 Rad51 Rad51ap1 Rad51ap2 Rad51b Rad51c Rad51d Rad52 Rad54b Rad54l Rad54l2 Rad9a Rad9b Radil Rae1 Raet1d Raet1e
Raf1 Rai1 Rai14 Rai2 Rala Ralb Ralbp1 Ralgapa1 Ralgapa2 Ralgapb Ralgds Ralgps1 Ralgps2 Raly Ramac Ramacl Ramp1 Ramp2 Ramp3 Ran Ranbp1 Ranbp10 Ranbp17 Ranbp2 Ranbp3
Ranbp3l Ranbp6 Ranbp9 Rangap1 Rangrf Rap1a Rap1b Rap1gap Rap1gap2 Rap1gds1 Rap2a Rap2c Rapgef1 Rapgef2 Rapgef3 Rapgef4 Rapgef5 Rapgef6 Rapgefl1 Raph1 Rapsn Rara Rarb Rarg Rarres1
Rarres2 Rars1 Rars2 Rasa1 Rasa2 Rasa3 Rasa4 Rasal1 Rasal2 Rasal3 Rasd1 Rasd2 Rasef Rasgef1a Rasgef1b Rasgef1c Rasgrf1 Rasgrf2 Rasgrp1 Rasgrp2 Rasgrp3 Rasgrp4 Rasip1 Rasl10a Rasl10b
Rasl11a Rasl11b Rasl12 Rasl2-9 Rassf1 Rassf10 Rassf2 Rassf3 Rassf4 Rassf5 Rassf6 Rassf7 Rassf8 Rassf9 Raver1 Raver2 Rb1 Rb1cc1 Rbak Rbbp4 Rbbp5 Rbbp6 Rbbp7 Rbbp8 Rbbp8nl
Rbbp9 Rbck1 Rbfa Rbfox1 Rbfox2 Rbfox3 Rbis Rbks Rbl1 Rbl2 Rbm10 Rbm11 Rbm12 Rbm12b1 Rbm12b2 Rbm14 Rbm15 Rbm15b Rbm17 Rbm18 Rbm19 Rbm20 Rbm22 Rbm24 Rbm25
Rbm26 Rbm27 Rbm28 Rbm3 Rbm33 Rbm34 Rbm38 Rbm39 Rbm4 Rbm42 Rbm43 Rbm44 Rbm45 Rbm46 Rbm47 Rbm48 Rbm4b Rbm5 Rbm6 Rbm7 Rbm8a Rbms1 Rbms2 Rbms3 Rbmx
Rbmx2 Rbmxl1 Rbmxl2 Rbp1 Rbp2 Rbp4 Rbp7 Rbpj Rbpjl Rbpms Rbpms2 Rbsn Rbx1 Rc3h1 Rc3h2 Rcan1 Rcan2 Rcan3 Rcbtb1 Rcbtb2 Rcc1 Rcc1l Rcc2 Rccd1 Rce1
Rchy1 Rcl1 Rcn1 Rcn2 Rcn3 Rcor1 Rcor2 Rcor3 Rcsd1 Rcvrn Rd3 Rd3l Rdh1 Rdh10 Rdh11 Rdh12 Rdh13 Rdh14 Rdh16 Rdh16f1 Rdh16f2 Rdh19 Rdh5 Rdh9 Rdm1
Rdx Rec114 Rec8 Reck Recql Recql4 Recql5 Reep1 Reep2 Reep3 Reep4 Reep5 Reep6 Rela Relb Relch Rell1 Rell2 Reln Relt Rem1 Rem2 Ren1 Renbp Repin1
Reps1 Reps2 Rer1 Rere Rerg Rergl Resf1 Resp18 Rest Ret Retn Retnlg Retreg1 Retreg2 Retreg3 Retsat Rev1 Rev3l Rex1bd Rexo1 Rexo2 Rexo4 Rexo5 Rfc1 Rfc2
Rfc3 Rfc4 Rfc5 Rfesd Rffl Rfk Rflna Rflnb Rfng Rft1 Rftn1 Rftn2 Rfwd3 Rfx1 Rfx2 Rfx3 Rfx4 Rfx5 Rfx6 Rfx7 Rfx8 Rfxank Rfxap Rgcc Rgl1
Rgl2 Rgl3 Rgma Rgmb Rgp1 Rgs1 Rgs10 Rgs11 Rgs12 Rgs13 Rgs14 Rgs16 Rgs17 Rgs18 Rgs19 Rgs2 Rgs20 Rgs22 Rgs3 Rgs4 Rgs5 Rgs6 Rgs7 Rgs7bp Rgs8
Rgs9 Rgs9bp Rgsl1 Rhbdd1 Rhbdd2 Rhbdd3 Rhbdf1 Rhbdf2 Rhbdl1 Rhbdl2 Rhbdl3 Rhbg Rhcg Rhd Rheb Rhebl1 Rhno1 Rho Rhoa Rhob Rhobtb1 Rhobtb2 Rhobtb3 Rhoc Rhod
Rhof Rhog Rhoh Rhoj Rhoq Rhot1 Rhot2 Rhou Rhov Rhox10 Rhox2d Rhpn1 Rhpn2 Ribc1 Ribc2 Ric1 Ric3 Ric8a Ric8b Rictor Rida Rif1 Rigi Riiad1 Rilp
Rilpl1 Rilpl2 Rimbp2 Rimbp3 Rimkla Rimklb Rims1 Rims2 Rims3 Rims4 Rin1 Rin2 Rin3 Ring1 Rinl Rint1 Riok1 Riok2 Riok3 Riox1 Riox2 Ripk1 Ripk2 Ripk3 Ripk4
Ripor1 Ripor2 Ripor3 Ripply1 Ripply2 Ripply3 Rit1 Rita1 Rlbp1 Rlf Rlim Rln1 Rln3 Rmc1 Rmdn1 Rmdn2 Rmdn3 Rmi1 Rmi2 Rmnd1 Rmnd5a Rmnd5b Rmp64 Rnase1 Rnase10
Rnase12 Rnase13 Rnase2a Rnase4 Rnase6 Rnase9 Rnaseh1 Rnaseh2a Rnaseh2b Rnaseh2c Rnasek Rnasel Rnaset2a Rnaset2b Rnd1 Rnd2 Rnd3 Rnf10 Rnf103 Rnf11 Rnf111 Rnf112 Rnf113a1 Rnf113a2 Rnf114
Rnf115 Rnf121 Rnf122 Rnf123 Rnf125 Rnf126 Rnf128 Rnf13 Rnf130 Rnf135 Rnf138 Rnf138rt1 Rnf139 Rnf14 Rnf141 Rnf144a Rnf144b Rnf145 Rnf146 Rnf149 Rnf150 Rnf152 Rnf157 Rnf166 Rnf167
Rnf168 Rnf169 Rnf170 Rnf181 Rnf182 Rnf183 Rnf185 Rnf186 Rnf187 Rnf19a Rnf19b Rnf2 Rnf20 Rnf207 Rnf208 Rnf212 Rnf213 Rnf214 Rnf215 Rnf216 Rnf217 Rnf220 Rnf222 Rnf224 Rnf225
Rnf227 Rnf24 Rnf25 Rnf26 Rnf26rt Rnf31 Rnf32 Rnf34 Rnf38 Rnf39 Rnf4 Rnf40 Rnf41 Rnf43 Rnf44 Rnf5 Rnf6 Rnf7 Rnf7l Rnf8 Rnft1 Rnft2 Rngtt Rnh1 Rnls
Rnmt Rnpc3 Rnpep Rnpepl1 Rnps1 Ro60 Robo1 Robo2 Robo3 Robo4 Rock1 Rock2 Rogdi Rom1 Romo1 Ropn1 Ropn1l Ror1 Ror2 Rora Rorb Rorc Rp1l1 Rp2 Rp9
Rpa1 Rpa3 Rpain Rpap1 Rpap2 Rpap3 Rpe Rpf1 Rpf2 Rpgr Rpgrip1 Rpgrip1l Rph3a Rph3al Rpia Rpl10 Rpl10a Rpl10l Rpl11 Rpl12 Rpl13 Rpl13a Rpl14 Rpl15 Rpl17
Rpl18 Rpl18a Rpl19 Rpl21 Rpl22 Rpl22l1 Rpl23 Rpl23a Rpl24 Rpl26 Rpl27 Rpl27a Rpl28 Rpl29 Rpl3 Rpl30 Rpl31 Rpl32 Rpl34 Rpl35 Rpl35a Rpl36 Rpl36-ps4 Rpl36a Rpl37
Rpl37a Rpl38 Rpl39 Rpl39l Rpl3l Rpl4 Rpl41 Rpl5 Rpl6 Rpl7 Rpl7a Rpl7l1 Rpl8 Rpl9 Rpl9-ps1 Rplp0 Rplp1 Rplp2 Rpn1 Rpn2 Rpp14 Rpp21 Rpp25 Rpp25l Rpp30
Rpp38 Rpp40 Rprd1a Rprd1b Rprd2 Rprm Rprml Rps10 Rps11 Rps12 Rps13 Rps14 Rps15 Rps15a Rps16 Rps17 Rps18 Rps18-ps6 Rps19 Rps19bp1 Rps2 Rps20 Rps21 Rps23 Rps23rg1
Rps24 Rps25 Rps26 Rps27 Rps27a Rps27l Rps28 Rps29 Rps3 Rps3a1 Rps4x Rps5 Rps6 Rps6ka1 Rps6ka2 Rps6ka3 Rps6ka4 Rps6ka5 Rps6ka6 Rps6kb1 Rps6kb2 Rps6kc1 Rps6kl1 Rps7 Rps8
Rps9 Rpsa Rptor Rpusd1 Rpusd2 Rpusd3 Rpusd4 Rrad Rraga Rragb Rragc Rragd Rras Rras2 Rrbp1 Rreb1 Rrh Rrm1 Rrm2 Rrm2b Rrn3 Rrp1 Rrp12 Rrp15 Rrp1b
Rrp36 Rrp7a Rrp8 Rrp9 Rrs1 Rsad1 Rsad2 Rsbn1 Rsbn1l Rsf1 Rsl1 Rsl1d1 Rsl24d1 Rsph1 Rsph10b Rsph14 Rsph3a Rsph3b Rsph4a Rsph6a Rsph9 Rspo1 Rspo2 Rspo3 Rspo4
Rspry1 Rsrc1 Rsrc2 Rsrp1 Rsu1 Rtbdn Rtca Rtcb Rtel1 Rtf1 Rtf2 Rtkn Rtkn2 Rtl1 Rtl4 Rtl5 Rtl6 Rtl8b Rtl8c Rtn1 Rtn2 Rtn3 Rtn4 Rtn4ip1 Rtn4r
Rtn4rl1 Rtn4rl2 Rtp2 Rtp3 Rtp4 Rtraf Rttn Rubcn Rubcnl Rufy1 Rufy2 Rufy3 Rufy4 Rundc1 Rundc3a Rundc3b Runx1t1 Runx2 Runx3 Rusc1 Rusc2 Rusf1 Ruvbl1 Ruvbl2 Rwdd1
Rwdd2a Rwdd2b Rwdd3 Rwdd4a Rxfp1 Rxfp2 Rxfp3 Rxfp4 Rxra Rxrb Rxrg Rxylt1 Rybp Ryk Ryr1 Ryr2 Ryr3 S100a1 S100a10 S100a11 S100a13 S100a14 S100a16 S100a2 S100a3
S100a4 S100a5 S100a6 S100a7a S100a8 S100a9 S100b S100pbp S1pr1 S1pr2 S1pr3 S1pr4 S1pr5 Saal1 Sac3d1 Sack1a Sack1b Sack1c Sack1d Sack1e Sack1f Sack1g Sack1h Sacm1l Sacs
Sae1 Safb Safb2 Sag Sall2 Sall3 Sall4 Samd1 Samd10 Samd11 Samd12 Samd13 Samd14 Samd15 Samd3 Samd4 Samd5 Samd7 Samd8 Samd9l Samhd1 Samm50 Samsn1 Samtor Sanbr
Sap25 Sap30 Sap30bp Sap30l Sapcd1 Sapcd2 Sar1a Sar1b Saraf Sardh Sarm1 Sarnp Sars1 Sars2 Sart1 Sart3 Sash1 Sash3 Sass6 Sat1 Sat2 Satb1 Satb2 Sav1 Saxo1
Saxo2 Saxo6 Saysd1 Sbds Sbf1 Sbf2 Sbk1 Sbk2 Sbk3 Sbno1 Sbno2 Sbp Sbpl Sbsn Sbspon Sc5d Scaf1 Scaf11 Scaf4 Scaf8 Scai Scamp1 Scamp2 Scamp3 Scamp4
Scamp5 Scand1 Scap Scara3 Scara5 Scarb1 Scarb2 Scarf1 Scarf2 Sccpdh Scd1 Scd2 Scd4 Scel Scfd1 Scfd2 Scg2 Scg3 Scg5 Scgb1a1 Scgb1b30 Scgb1c1 Scgb2b2 Scgb2b3 Scgb3a1
Scgb3a2 Scgn Schip1 Scimp Scin Sclt1 Scly Scmh1 Scml2 Scml4 Scn11a Scn1a Scn1b Scn2a Scn2b Scn3a Scn3b Scn4a Scn4b Scn5a Scn8a Scn9a Scnm1 Scnn1a Scnn1b
Scnn1g Sco1 Sco2 Scoc Scp2 Scpep1 Scrg1 Scrib Scrn1 Scrn2 Scrn3 Scrt1 Scrt2 Sct Sctr Scube1 Scube2 Scube3 Scx Scyl1 Scyl2 Scyl3 Sdad1 Sdc1 Sdc2
Sdc3 Sdc4 Sdcbp Sdcbp2 Sdccag8 Sde2 Sdf2 Sdf2l1 Sdf4 Sdha Sdhaf1 Sdhaf2 Sdhaf3 Sdhaf4 Sdhb Sdhc Sdhd Sdk1 Sdk2 Sdr39u1 Sdr42e1 Sdr9c7 Sds Sdsl Sec11a
Sec11c Sec13 Sec14l1 Sec14l2 Sec14l3 Sec14l4 Sec14l5 Sec16a Sec16b Sec22a Sec22b Sec22c Sec23a Sec23b Sec23ip Sec24a Sec24b Sec24c Sec24d Sec31a Sec31b Sec61a1 Sec61a2 Sec61b Sec61bl
Sec61g Sec62 Sec63 Secisbp2 Secisbp2l Sectm1a Sectm1b Seh1l Sel1l Sel1l3 Sele Selenbp1 Selenof Selenoh Selenoi Selenok Selenom Selenon Selenoo Selenop Selenos Selenot Selenov Selenow Sell
Selp Selplg Sem1 Sema3a Sema3b Sema3c Sema3d Sema3e Sema3f Sema3g Sema4a Sema4b Sema4c Sema4d Sema4f Sema4g Sema5a Sema5b Sema6a Sema6b Sema6c Sema6d Sema7a Senp1 Senp2
Senp3 Senp5 Senp6 Senp7 Senp8 Sephs1 Sephs2 Sepsecs Septin1 Septin10 Septin11 Septin12 Septin14 Septin2 Septin3 Septin4 Septin5 Septin6 Septin7 Septin8 Septin9 Serac1 Serbp1 Serf1 Serf2
Sergef Serhl Serinc1 Serinc2 Serinc3 Serinc4 Serinc5 Serp1 Serp2 Serpina12 Serpina3b Serpina3f Serpina3g Serpina3i Serpinb10 Serpinb12 Serpinb1a Serpinb3a Serpinb5 Serpinb6a Serpinb6b Serpinb6c Serpinb6d Serpinb7 Serpinb8
Serpinb9 Serpinb9b Serpinc1 Serpind1 Serpine1 Serpine2 Serpinf1 Serpinf2 Serping1 Serpinh1 Serpini1 Sertad1 Sertad2 Sertad3 Sertad4 Sertm1 Sesn1 Sesn2 Sesn3 Sestd1 Set Setbp1 Setd1a Setd1b Setd2
Setd3 Setd5 Setd6 Setd7 Setdb2 Setmar Setx Sez6 Sez6l Sez6l2 Sf1 Sf3a1 Sf3a2 Sf3a3 Sf3b1 Sf3b2 Sf3b3 Sf3b4 Sf3b5 Sf3b6 Sfi1 Sfmbt1 Sfmbt2 Sfn Sfpq
Sfr1 Sfrp1 Sfrp2 Sfrp4 Sfswap Sft2d1 Sft2d2 Sfta2 Sftpb Sfxn1 Sfxn2 Sfxn3 Sfxn4 Sfxn5 Sgca Sgcb Sgcd Sgce Sgcg Sgcz Sgf29 Sgip1 Sgk1 Sgk2 Sgk3
Sgms1 Sgms2 Sgo1 Sgo2 Sgo2b Sgpl1 Sgpp1 Sgpp2 Sgsh Sgsm1 Sgsm2 Sgsm3 Sgta Sgtb Sh2b1 Sh2b2 Sh2b3 Sh2d1a Sh2d1b1 Sh2d2a Sh2d3c Sh2d4a Sh2d4b Sh2d5 Sh2d6
Sh2d7 Sh3bgr Sh3bgrl Sh3bgrl2 Sh3bgrl3 Sh3bp1 Sh3bp2 Sh3bp4 Sh3bp5 Sh3bp5l Sh3d19 Sh3gl1 Sh3gl2 Sh3gl3 Sh3glb1 Sh3glb2 Sh3kbp1 Sh3pxd2a Sh3pxd2b Sh3rf1 Sh3rf2 Sh3rf3 Sh3tc1 Sh3tc2 Sh3yl1
Shank1 Shank2 Shank3 Sharpin Shb Shbg Shc1 Shc2 Shc3 Shc4 Shcbp1 Shcbp1l Shd She Shf Shfl Shisa2 Shisa3 Shisa4 Shisa5 Shisa6 Shisa7 Shisa8 Shisa9 Shisal1
Shisal2a Shisal2b Shkbp1 Shld1 Shld2 Shmt1 Shmt2 Shoc2 Shox2 Shpk Shprh Shq1 Shroom1 Shroom2 Shroom3 Shtn1 Siae Siah1a Siah1b Siah2 Sidt1 Sidt2 Sigirr Siglec1 Siglec15
Siglec5 Siglece Siglecg Siglech Sigmar1 Sik1 Sik2 Sik3 Sike1 Sil1 Sim1 Sim2 Simc1 Sin3a Sin3b Sinhcaf Sipa1 Sipa1l1 Sipa1l3 Sir2l1 Siral2 Sirpa Sirpb1b Sirpb1c Sirpd
Sirt1 Sirt2 Sirt3 Sirt4 Sirt6 Sirt7 Sit1 Siva1 Six1 Six2 Six3 Six4 Six5 Six6 Ska1 Ska2 Ska3 Skap1 Skap2 Ski Skic2 Skic3 Skic8 Skida1 Skil
Skint8 Skor1 Skor2 Skp1 Skp2 Sla Sla2 Slain1 Slain2 Slamf1 Slamf6 Slamf7 Slamf8 Slamf9 Slbp Slc10a1 Slc10a3 Slc10a4 Slc10a4-ps Slc10a6 Slc10a7 Slc11a1 Slc11a2 Slc12a1 Slc12a2
Slc12a4 Slc12a5 Slc12a6 Slc12a7 Slc12a8 Slc12a9 Slc13a2 Slc13a3 Slc13a4 Slc13a5 Slc14a1 Slc15a1 Slc15a2 Slc15a3 Slc15a4 Slc16a1 Slc16a10 Slc16a11 Slc16a12 Slc16a13 Slc16a14 Slc16a2 Slc16a3 Slc16a4 Slc16a5
Slc16a6 Slc16a7 Slc16a8 Slc16a9 Slc17a1 Slc17a3 Slc17a5 Slc17a6 Slc17a7 Slc17a8 Slc17a9 Slc18a1 Slc18a2 Slc18a3 Slc18b1 Slc19a1 Slc19a2 Slc19a3 Slc1a1 Slc1a2 Slc1a3 Slc1a4 Slc1a5 Slc1a6 Slc1a7
Slc20a1 Slc20a2 Slc22a1 Slc22a12 Slc22a14 Slc22a15 Slc22a16 Slc22a17 Slc22a19 Slc22a20 Slc22a21 Slc22a23 Slc22a3 Slc22a4 Slc22a5 Slc23a1 Slc23a2 Slc23a3 Slc23a4 Slc24a2 Slc24a3 Slc24a4 Slc24a5 Slc25a1 Slc25a10
Slc25a11 Slc25a12 Slc25a13 Slc25a14 Slc25a15 Slc25a16 Slc25a17 Slc25a19 Slc25a2 Slc25a20 Slc25a21 Slc25a22 Slc25a23 Slc25a24 Slc25a25 Slc25a26 Slc25a27 Slc25a28 Slc25a29 Slc25a3 Slc25a30 Slc25a31 Slc25a32 Slc25a33 Slc25a34
Slc25a35 Slc25a36 Slc25a38 Slc25a39 Slc25a4 Slc25a40 Slc25a41 Slc25a42 Slc25a43 Slc25a44 Slc25a45 Slc25a46 Slc25a47 Slc25a48 Slc25a5 Slc25a51 Slc25a53 Slc25a54 Slc26a1 Slc26a11 Slc26a2 Slc26a3 Slc26a4 Slc26a5 Slc26a6
Slc26a7 Slc26a8 Slc26a9 Slc27a1 Slc27a2 Slc27a3 Slc27a4 Slc27a5 Slc27a6 Slc28a1 Slc28a2 Slc28a2b Slc28a3 Slc29a1 Slc29a2 Slc29a3 Slc29a4 Slc2a1 Slc2a10 Slc2a13 Slc2a3 Slc2a4 Slc2a5 Slc2a6 Slc2a7
Slc2a8 Slc2a9 Slc30a1 Slc30a10 Slc30a2 Slc30a3 Slc30a4 Slc30a5 Slc30a6 Slc30a7 Slc30a9 Slc31a1 Slc31a2 Slc32a1 Slc33a1 Slc33a2 Slc34a1 Slc34a2 Slc34a3 Slc35a1 Slc35a2 Slc35a3 Slc35a4 Slc35a5 Slc35b1
Slc35b2 Slc35b3 Slc35b4 Slc35c1 Slc35d1 Slc35d2 Slc35d3 Slc35e1 Slc35e2 Slc35e3 Slc35e4 Slc35f1 Slc35f2 Slc35f3 Slc35f4 Slc35f5 Slc35f6 Slc35g1 Slc35g2 Slc35g3 Slc35h1 Slc36a1 Slc36a2 Slc36a3 Slc36a4
Slc37a1 Slc37a2 Slc37a3 Slc37a4 Slc38a1 Slc38a10 Slc38a11 Slc38a12 Slc38a2 Slc38a3 Slc38a4 Slc38a5 Slc38a6 Slc38a7 Slc38a8 Slc38a9 Slc39a1 Slc39a10 Slc39a11 Slc39a13 Slc39a14 Slc39a2 Slc39a3 Slc39a4 Slc39a5
Slc39a6 Slc39a7 Slc39a8 Slc39a9 Slc3a2 Slc40a1 Slc41a1 Slc41a2 Slc41a3 Slc43a1 Slc43a2 Slc43a3 Slc44a1 Slc44a2 Slc44a3 Slc44a4 Slc44a5 Slc45a1 Slc45a2 Slc45a3 Slc45a4 Slc46a1 Slc46a2 Slc46a3 Slc47a1
Slc47a2 Slc48a1 Slc49a3 Slc49a4 Slc4a10 Slc4a11 Slc4a1ap Slc4a2 Slc4a3 Slc4a4 Slc4a5 Slc4a7 Slc4a8 Slc4a9 Slc50a1 Slc51b Slc52a2 Slc52a3 Slc5a1 Slc5a10 Slc5a11 Slc5a2 Slc5a3 Slc5a4b Slc5a5
Slc5a6 Slc5a8 Slc5a9 Slc60a1 Slc60a2a Slc60a2c Slc61a1 Slc66a1 Slc66a2 Slc66a3 Slc67a1 Slc67a2 Slc68a1 Slc68a2 Slc6a11 Slc6a12 Slc6a13 Slc6a15 Slc6a16 Slc6a17 Slc6a19 Slc6a2 Slc6a20a Slc6a21 Slc6a3
Slc6a4 Slc6a5 Slc6a6 Slc6a7 Slc6a8 Slc6a9 Slc71a2 Slc72a1 Slc75a1 Slc7a1 Slc7a10 Slc7a11 Slc7a15 Slc7a2 Slc7a3 Slc7a4 Slc7a5 Slc7a6 Slc7a6os Slc7a7 Slc7a8 Slc7a9 Slc8a2 Slc8a3 Slc8b1
Slc9a1 Slc9a2 Slc9a3 Slc9a4 Slc9a5 Slc9a6 Slc9a7 Slc9a8 Slc9a9 Slc9b1 Slc9b2 Slc9c1 Slc9d1 Slco1a4 Slco1a5 Slco1a6 Slco1c1 Slco2a1 Slco2b1 Slco3a1 Slco4a1 Slco4c1 Slco5a1 Slf1 Slf2
Slfn1 Slfn14 Slfn2 Slfn3 Slfn4 Slfn5 Slfn8 Slfn9 Slfnl1 Slirp Slit1 Slit2 Slit3 Slitrk1 Slitrk2 Slitrk3 Slitrk4 Slitrk5 Slk Slmap Sln Slpi Sltm Slu7 Slurp1
Slx1b Slx4 Slx4ip Slx9 Smad1 Smad2 Smad3 Smad4 Smad5 Smad6 Smad7 Smad9 Smagp Smap1 Smap2 Smarca1 Smarca4 Smarca5 Smarcad1 Smarcal1 Smarcb1 Smarcc1 Smarcc2 Smarcd1 Smarcd2
Smarcd3 Smarce1 Smbd1 Smc1a Smc1b Smc2 Smc3 Smc4 Smc5 Smc6 Smchd1 Smco1 Smco2 Smco4 Smcr8 Smdt1 Smg1 Smg5 Smg6 Smg7 Smg8 Smg9 Smim1 Smim10l1 Smim10l2a
Smim11 Smim12 Smim13 Smim14 Smim15 Smim17 Smim19 Smim20 Smim22 Smim23 Smim24 Smim26 Smim29 Smim3 Smim30 Smim33 Smim35 Smim40 Smim41 Smim43 Smim45 Smim5 Smim7 Smim8 Smlr1
